Relations of Homo sapiens PPP1R8 in curated interaction databases, through Pathway Commons

PPP1R8 interacts with AATK (IntAct/BioGRID) [PMID 35384245]; APP (BioGRID) [PMID 21832049]; APPBP2 (IntAct/BioGRID) [PMID 25416956, 32296183]; BICD2 (BioGRID) [PMID 28718761]; BRD4 (BioGRID) [PMID 32416067]; CDC5L (IntAct/HPRD) [PMID 10827081]; CNKSR1 (BioGRID) [PMID 34187934]; CPSF6 (BioGRID) [PMID 35271311]; CREBBP (BioGRID) [PMID 28680062]; CRMP1 (IntAct/BioGRID/HPRD) [PMID 16169070]; CSNK2A1 (HPRD) [PMID 9407077]; CSNK2A2 (HPRD) [PMID 9407077]; CTNNBL1 (IntAct/BioGRID) [PMID 22365833]; CYP1A1 (IntAct/BioGRID) [PMID 26186194, 28514442, 33961781]; DDX1 (BioGRID) [PMID 26344197]; DDX39B (BioGRID) [PMID 35271311]; DGUOK (BioGRID) [PMID 35831314]; DNAJB6 (BioGRID) [PMID 33961781]; EED (BioGRID/HPRD) [PMID 12788942, 17804093]; ERG28 (IntAct/BioGRID/HPRD) [PMID 16169070]; EZH2 (BioGRID) [PMID 17804093, 20671031]; EZR (BioGRID) [PMID 35831314]; FAM98B (BioGRID) [PMID 26344197]; FARSB (BioGRID) [PMID 35831314]; FBXO25 (BioGRID) [PMID 23940030].
PPP1R8 interacts with FBXO32 (BioGRID) [PMID 33462405]; FCSK (BioGRID) [PMID 35831314]; GBP2 (IntAct/BioGRID/HPRD) [PMID 16169070]; GTF2E2 (IntAct/BioGRID) [PMID 28514442, 33961781]; HDAC2 (BioGRID/HPRD) [PMID 12788942]; HDDC3 (BioGRID) [PMID 33961781]; HMGA1 (IntAct/BioGRID) [PMID 18850631]; HNRNPH1 (BioGRID) [PMID 26760575]; HOXC5 (BioGRID) [PMID 33961781]; HSPA8 (IntAct/BioGRID) [PMID 28514442, 33961781]; INS (BioGRID) [PMID 32457219]; LRRK2 (IntAct/BioGRID) [PMID 24510904, 31046837]; LSM2 (BioGRID) [PMID 29395067]; LYN (BioGRID/HPRD) [PMID 11104670]; MCCC1 (BioGRID) [PMID 35831314]; MELK (HPRD) [PMID 16216881]; MRPL42 (BioGRID) [PMID 33961781]; NF2 (BioGRID) [PMID 22939629]; NME2 (IntAct/BioGRID) [PMID 17353931]; NUPR1 (BioGRID) [PMID 32780723]; PPIL1 (IntAct/BioGRID) [PMID 22365833]; PPP1CA (BIND/IntAct/DIP/BioGRID/HPRD) [PMID 10637318, 12788942, 15231748, 18842582, 20516061, 20671031 and 14 more]; PPP1CB (IntAct/BioGRID) [PMID 17353931, 20516061, 26496610, 27880917, 28330616, 33961781]; PPP1CC (IntAct/BioGRID/HPRD) [PMID 7499293, 11104670, 20516061, 21382349, 22939629, 23080069 and 10 more]; PPP1R3A (BioGRID) [PMID 24366813].
PPP1R8 interacts with PPP5C (BioGRID) [PMID 35831314]; PREP (BioGRID) [PMID 35831314]; PRKACA (BioGRID/HPRD) [PMID 9407077]; PRP4K (BioGRID) [PMID 35271311]; PRPF19 (BioGRID) [PMID 29395067]; RAD51D (BioGRID) [PMID 33961781]; RBBP4 (BioGRID) [PMID 20671031]; RBM39 (BioGRID) [PMID 35271311]; RBM48 (IntAct/BioGRID/HPRD) [PMID 16169070]; RIPK2 (BioGRID) [PMID 33961781]; RNF4 (BioGRID) [PMID 29180619]; RPL35A (BioGRID) [PMID 33961781]; RTCB (BioGRID) [PMID 26344197]; RTN4IP1 (IntAct/BioGRID) [PMID 32296183]; SARS1 (BioGRID) [PMID 35831314]; SETDB1 (IntAct/BioGRID/HPRD) [PMID 16169070, 29581310]; SF3A1 (BioGRID) [PMID 35271311]; SF3A2 (IntAct/BioGRID) [PMID 17332742]; SF3B1 (BioGRID/HPRD) [PMID 12105215]; SHC1 (BioGRID) [PMID 26344197]; SHMT2 (BioGRID) [PMID 26344197]; SNRNP27 (IntAct/BioGRID) [PMID 28514442, 33961781]; SNRNP40 (BioGRID) [PMID 37689310]; SNRPA (BioGRID) [PMID 35271311]; SNRPB (BioGRID) [PMID 35271311].
PPP1R8 interacts with SNRPC (BioGRID) [PMID 35271311]; SNRPF (BioGRID) [PMID 35271311]; SNUPN (BioGRID) [PMID 26344197]; SSRP1 (BioGRID) [PMID 35271311]; STC2 (IntAct/BioGRID/HPRD) [PMID 16169070]; STXBP1 (BioGRID) [PMID 26344197]; SUZ12 (BioGRID) [PMID 20671031]; TGM1 (BioGRID) [PMID 33961781]; TOP1 (BioGRID) [PMID 35271311]; TP53BP1 (IntAct/BioGRID) [PMID 29656893]; TRIM28 (BioGRID) [PMID 29581310, 29955894]; TRIM67 (BioGRID) [PMID 36215168]; U2AF2 (BioGRID) [PMID 35271311]; USP47 (IntAct/BioGRID) [PMID 28514442, 33961781]; VPS4B (BioGRID) [PMID 26344197]; WASHC3 (BioGRID) [PMID 33961781]; WDR77 (IntAct/BioGRID) [PMID 22365833]; WIF1 (BioGRID) [PMID 33961781]; ZRANB1 (BioGRID) [PMID 35944360].